Organism: Pseudomonas aeruginosa PAO1
Source: Gene Ontology annotations
Aspect: molecular function
Evidence codes: IBA biological aspect of ancestor; IEA electronic annotation

Genes annotated directly (2):
- PA2840 (ATP-dependent RNA helicase): enables, IBA
- PA2582 (hypothetical protein): enables, IEA; IBA

GO term: RNA strand annealing activity
An activity that facilitates the formation of a complementary double-stranded RNA molecule.
Identifier: GO:0033592
Parent terms: is a single-stranded RNA binding; is a catalytic activity, acting on RNA; is a annealing activity
